Organism: Homo sapiens
Source: Enrichr library GTEx Tissues V8 2023
Set type: genes expressed above or below average in a tissue or tissue sample
Resource: https://gtexportal.org/home/

Up-regulated or higher (98):
- ACOT4 (acyl-CoA thioesterase 4)
- ADAMTS15 (ADAM metallopeptidase with thrombospondin type 1 motif 15)
- ADAMTS3 (ADAM metallopeptidase with thrombospondin type 1 motif 3)
- ADCY4 (adenylate cyclase 4)
- ADGRL4 (adhesion G protein-coupled receptor L4)
- ADIPOQ (adiponectin, C1Q and collagen domain containing)
- ADRA2A (adrenoceptor alpha 2A)
- AIFM2 (AIF family member 2, ferroptosis suppressor)
- ANGPT4 (angiopoietin 4)
- ANKRD30A (ankyrin repeat domain 30A)
- AQP7 (aquaporin 7)
- ARHGAP40 (Rho GTPase activating protein 40)
- ARHGEF15 (Rho guanine nucleotide exchange factor 15)
- ASB13 (ankyrin repeat and SOCS box containing 13)
- AVPR2 (arginine vasopressin receptor 2)
- AZGP1 (alpha-2-glycoprotein 1, zinc-binding)
- BTNL9 (butyrophilin like 9)
- CD300LG (CD300 molecule like family member g)
- CD36 (CD36 molecule (CD36 blood group))
- CIDEC (cell death inducing DFFA like effector c)
- CRACR2B (calcium release activated channel regulator 2B)
- CST9 (cystatin 9)
- CYYR1 (cysteine and tyrosine rich 1)
- DPT (dermatopontin)
- DUSP4 (dual specificity phosphatase 4)
- ELMOD3 (ELMO domain containing 3)
- ELOVL5 (ELOVL fatty acid elongase 5)
- ESR1 (estrogen receptor 1)
- FABP4 (fatty acid binding protein 4)
- FAM124B (family with sequence similarity 124 member B)
- FGF10 (fibroblast growth factor 10)
- FOXA1 (forkhead box A1)
- FZD4 (frizzled class receptor 4)
- GALNT6 (polypeptide N-acetylgalactosaminyltransferase 6)
- GFRA1 (GDNF family receptor alpha 1)
- GNG11 (G protein subunit gamma 11)
- GPD1 (glycerol-3-phosphate dehydrogenase 1)
- GPIHBP1 (glycosylphosphatidylinositol anchored high density lipoprotein binding protein 1)
- GPR146 (G protein-coupled receptor 146)
- GREB1L (GREB1 like retinoic acid receptor coactivator)
- GSC (goosecoid homeobox)
- HCAR1 (hydroxycarboxylic acid receptor 1)
- HOXB7 (homeobox B7)
- INPP4B (inositol polyphosphate-4-phosphatase type II B)
- IRX5 (iroquois homeobox 5)
- ITIH5 (inter-alpha-trypsin inhibitor heavy chain 5)
- KIF12 (kinesin family member 12)
- KLHDC7A (kelch domain containing 7A)
- LGALS12 (galectin 12)
- LIFR (LIF receptor subunit alpha)
- LIPE (lipase E, hormone sensitive type)
- LMX1B (LIM homeobox transcription factor 1 beta)
- MYB (MYB proto-oncogene, transcription factor)
- NLRP13 (NLR family pyrin domain containing 13)
- NLRP8 (NLR family pyrin domain containing 8)
- NPY2R (neuropeptide Y receptor Y2)
- NXNL1 (nucleoredoxin like 1)
- PALMD (palmdelphin)
- PAPPA2 (pappalysin 2)
- PEMT (phosphatidylethanolamine N-methyltransferase)
- PI15 (peptidase inhibitor 15)
- PLIN1 (perilipin 1)
- PLIN4 (perilipin 4)
- PNPLA2 (patatin like domain 2, triacylglycerol lipase)
- PPARG (peroxisome proliferator activated receptor gamma)
- PRLR (prolactin receptor)
- PROKR1 (prokineticin receptor 1)
- RAB6C (RAB6C, member RAS oncogene family)
- RAI2 (retinoic acid induced 2)
- RAMP2 (receptor activity modifying protein 2)
- RDH5 (retinol dehydrogenase 5)
- RNF125 (ring finger protein 125)
- SCGB2A2 (secretoglobin family 2A member 2)
- SCRN2 (secernin 2)
- SEC14L2 (SEC14 like lipid binding 2)
- SEMA3G (semaphorin 3G)
- SGK3 (serum/glucocorticoid regulated kinase family member 3)
- SMIM3 (small integral membrane protein 3)
- ST8SIA6 (ST8 alpha-N-acetyl-neuraminide alpha-2,8-sialyltransferase 6)
- STC2 (stanniocalcin 2)
- SYNE3 (spectrin repeat containing nuclear envelope family member 3)
- TACR1 (tachykinin receptor 1)
- TBC1D9 (TBC1 domain family member 9)
- TFAP2B (transcription factor AP-2 beta)
- TIMP4 (TIMP metallopeptidase inhibitor 4)
- TMEM132C (transmembrane protein 132C)
- TMEM26 (transmembrane protein 26)
- TNN (tenascin N)
- TRPS1 (transcriptional repressor GATA binding 1)
- TTC6 (tetratricopeptide repeat domain 6)
- USHBP1 (USH1 protein network component harmonin binding protein 1)
- VKORC1L1 (vitamin K epoxide reductase complex subunit 1L1)
- VTCN1 (V-set domain containing T cell activation inhibitor 1)
- XBP1 (X-box binding protein 1)
- ZBED3 (zinc finger BED-type containing 3)
- ZNF689 (zinc finger protein 689)
- ZNF792 (zinc finger protein 792)
- ZNF92 (zinc finger protein 92)

Gene list: Breast - Mammary Tissue Male 30-39
